Organism: Macaca mulatta
Source: Gene Ontology annotations
Aspect: molecular function
Evidence codes: IEA electronic annotation

Genes annotated directly: contributes to, IEA (6):
- BRD1 (bromodomain containing 1)
- BRPF1 (bromodomain and PHD finger containing 1)
- BRPF3 (bromodomain and PHD finger containing 3)
- ING4 (inhibitor of growth family member 4)
- JADE1 (jade family PHD finger 1)
- MEAF6 (MYST/Esa1 associated factor 6)

Genes annotated directly: enables, IEA (4):
HAT1 ING3 KAT6A KAT7

GO term: histone H4K12 acetyltransferase activity
Catalysis of the reaction: acetyl-CoA + histone H4 L-lysine (position 12) = CoA + histone H4 N6-acetyl-L-lysine (position 12).
Identifier: GO:0043997
Synonyms: histone acetylase activity (H4-K12 specific); histone acetyltransferase activity (H4-K12 specific); histone H4-K12 acetyltransferase activity; histone lysine N-acetyltransferase activity (H4-K12 specific)
Parent terms: is a histone H4 acetyltransferase activity
